Organism: Homo sapiens
Source: Enrichr library Virus-Host PPI P-HIPSTer 2020
Set type: human proteins that interact, or are predicted to interact, with a virus or viral protein
Resource: http://phipster.org/

Genes (43):
CD8A, FN1, TERF2, SRPX, EP300, CSMD3, CFHR3, APP, C4BPB, SEZ6L2, A2M, CFH, FBLN7, SELP, CD55, CSNK2A2, BRCA1, CSMD2, SVEP1, SRC, CFHR4, ICAM4, ITSN1, BAG3, VCAM1,
CSMD1, GRB2, CFHR5, SUMO2, C2, GABBR1, ICAM1, ITGA4, SUSD4, STAT3, CD46, CSNK2A1, CD101, CFHR1, ATP1B1, STAT1, NPM1, ICAM5

Gene list: Echovirus E4 VP3
